# lead SNPs from Neale v2 analysis of UKBB data, pruned with distance cutoff of 500kb and mapped to nearest gene

Organism: Homo sapiens
Source: Enrichr library Enrichr Users Contributed Lists 2020
Set type: gene lists contributed by users
Resource: https://maayanlab.cloud/Enrichr

Genes (360):
SLC2A2, BCL2, SLC39A8, DIAPH3, STAG1, PCSK1, TCF7L2, TLR4, BLK, KIT, DLG4, SMARCC1, EFNA5, LRFN2, TMEM18, TPTE2, IGF2BP1, SIK3, ZNF322, CCNE1, NFAT5, GNA12, ISL1, RARB, ASCL4,
MC4R, DPYSL4, RTL1, PRSS16, SPRY4, TRMT61A, CGGBP1, KCNK3, OPRM1, GRID1, DUSP13B, YWHAB, MROH5, TNRC6A, RWDD3, MEX3A, DPYD, CRTC1, AKAP6, MYO19, ZFP64, GNPDA2, TRIM66, B3GAT1, GBE1,
ASXL3, BTD, ANAPC10, FOXO1, RIT2, STX1B, MPPED2, DACH2, ZMYM2, CDK6, ZCCHC7, RABGAP1L, SEMA6D, OR5V1, ZFYVE1, ANAPC4, LCORL, ADCY9, CACNA1C, LUZP1, PURG, DMD, GPR85, ERBB4, SNX19,
PPARG, ZIC3, SETD5, YTHDF3, HIVEP3, HTT, EPHA3, RTN4RL1, FTO, IPO9, MDGA2, DNAJB4, STAP1, ADPGK, DCAF8L1, NEDD1, AP3B1, PMFBP1, AGAP1, CCER1, SPHKAP, RELN, CD151, METTL4, RRAGD,
CSMD2, HOMEZ, TMEM161B, HTR1A, JADE2, DAXX, ARPP21, AFF3, MAPK6, CELF1, OLFM4, CRTAC1, KLF7, NSUN3, MLLT10, ZBTB7A, PTGFR, CLEC18A, CLEC18B, GADD45G, HS6ST3, NRXN3, PDILT, SETBP1, POU3F3,
CRH, ARG1, FIBCD1, ABHD14A, LINGO1, ETV5, SKAP1, ETAA1, OTOL1, ESRP1, BDNF, FBXL17, HSD17B12, KCNT2, PAX2, RNF5, RSPO3, TUBB, FAIM2, DOCK3, PDZRN4, GINS1, CENPC, LYPLAL1, TAL1,
SLC4A10, ACO1, SLC35E2A, PCDH17, MED13L, SOX5, TNNI3K, CCND3, BCL11B, STXBP6, PRDM7, CACNA2D2, LINGO2, CCDC171, CPNE4, HACE1, ADK, EIF3C, ADARB1, NPC1, PTCD1, EEF1A2, LMX1B, DCAF8L2, HLA-DQB1,
PCDH9, PCDH7, RPTOR, FANCD2, CDH20, PPL, CCND1, UBTF, NLGN1, UBE3D, MACF1, HLA-DQB2, TFAP2B, MAP2K1, TRAF3, EPB41L4B, MAML3, PACS1, RANBP17, TPTE, FHIT, FPGT-TNNI3K, PDE1C, GRIN2A, DDC,
PTBP2, TNRC6B, SDCCAG8, L3MBTL3, LMO3, BRINP3, CADPS, CPS1, HEY2, CADM1, SSBP2, PHACTR1, CA8, CXXC5, PKHD1, GPR26, ATP2B1, MAGI2, SEL1L, PKD1, SPDYE4, NR2F1, IGF1R, TSKU, STIM2,
ITSN2, TEX29, SLC35E2B, UNC79, AGBL4, GALNT10, ZC3H4, FAM220BP, ERI1, POC5, NTNG1, PIP5K1B, CHFR, BNC2, KANSL1, ADH1B, GNAT2, NUDT12, MST1R, AUTS2, CLEC18C, LYZL4, EIF3CL, RALY, KLF14,
ETS2, ZBTB38, PEPD, MAST3, SLC39A11, NAALAD2, KCNB2, KNTC1, TEF, BAG6, SYT14, UBE3B, ZFHX3, CTBP2, ANKS1B, RTN4, CADM2, RBM26, ADH1A, MTMR11, CCDC85A, TTLL11, GPC6, CAMTA1, HUWE1,
ELAVL4, TEX10, DNAJC27, BPTF, DOCK11, ZMIZ2, ASIC2, MTIF3, LDLRAD4, CCND2, CEP120, SLC25A37, PIK3C3, TRPS1, AXIN1, RAD52, ECE2, SLC8A1, COX6A1, EXOC4, PCDH18, ULK4, ZFHX4, TNKS, FOXO3,
MAPK14, UBE2E3, POU6F2, PPP1CB, HRH4, KCNH2, DUSP6, ARHGEF26, N4BP2L2, RAPGEF6, DMXL2, ABHD17C, GIPR, KLF16, GRP, CRIM1, RPS6KA5, ERBB3, ZBTB7B, PARD3B, TOM1L1, ZBTB7C, PRKD1, SLIT2, PRDM9,
PINX1, PLA2G6, MBIP, POLH, IRF2BPL, PHF2, TRIP12, SLCO3A1, FANCL, TMEM219, SRRM2, ADH1C, MMS22L, SYT16, ID4, CALCR, MAN1A1, MAP2K5, CHRDL1, WBP2, MACROD2, RBM19, KLF3, CADPS2, FAM220A,
PDE4B, PPARD, TRIB1, PPFIA3, MAD1L1, ARSJ, SEC16B, COBLL1, BAD, NEGR1
